# decreased growth hormone level

Organism: Rattus norvegicus
Source: Rat Genome Database, Mammalian Phenotype annotations

less than the expected concentration of the hormone that promotes body growth, fat mobilization, and inhibition of glucose utilization

Genes whose perturbation gives this phenotype (1):
- Gh1 (growth hormone 1): PMID:2152867

Further genes annotated to more specific terms (1):
Ghsr

Identifier: MP:0005136
Synonyms: decreased level of GH; decreased level of growth hormone; decreased level of pituitary growth hormone; decreased level of somatotropic hormone; decreased level of somatotropin; reduced growth hormone level
Parent terms: is a abnormal growth hormone level; is a decreased pituitary hormone level
Child terms with annotated genes: decreased circulating growth hormone level (1)
